# BHY UPPER AERODIGESTIVE TRACT

Organism: Homo sapiens
Source: Enrichr library Cancer Cell Line Encyclopedia
Set type: genes highly expressed in a cancer cell line relative to other lines
Resource: https://portals.broadinstitute.org/ccle/home

Genes (194):
MIR205, LOC100133190, ELOVL3, SLC2A9, L3MBTL1, ASXL1, SH3PXD2A, ZNF22-AS1, IGFL1, KRT14, ZFYVE27, TMEM41B, STX16, FCHSD1, IL1B, KRT5, AGBL2, MAVS, CIMAP1B, MICAL2, IL36G, IFNE, GRAMD2A, DBT, CNTN1,
RAD9A, KRT9, ITCH, DHCR7, LRRC8C-DT, ANO1, LOC100653004, ATP2A2, MIR23AHG, RSAD2, FNBP4, ENTPD3, SLC37A2, RHCG, RPAP2, GBP4, TLL2, FBXO4, LOC100506731, C1RL-AS1, FAT2, SERPINB3, TCN1, CLCA2, DTX2,
TDRD1, LOC729296, SPATA6L, SLC35A3, GFI1, SLC22A13, CILP2, INTS4, DPH7, SLC39A2, TUBGCP6, RNPC3, KRT6C, SPRR1B, TRIM66, HMGCS1, GBP6, CERS3, LOC100506582, KRT16, PCNX1, IL1A, COL4A6, ERCC6L2, GPCPD1,
COL28A1, MMP28, PDZD2, GJB5, SERPINB4, MMP10, ANO9, SLC15A3, APOBEC3A, PI3, DSC3, SOX7, SCGB1A1, SLC1A3, LOC100652952, LOC157381, P2RY6, TLR2, KRT15, FYB1, KRT6A, IRF6, LPAR3, LOC100131564, SUN3,
DSG3, LRRC39, LOC100507575, LOC100272228, ACER3, USP35, LINC00173, DLK2, SLC71A1, ITGB4, SLC25A28, MIR646HG, RSF1, SALL4, TNFRSF25, GLMN, ALS2CL, LOC100505763, TSHB, SUSD6, TM9SF4, CATSPER2, SLC30A7, FLJ37201, GBP1P1,
SIRPB2, FGFBP1, PPP4R4, BTBD8, HSD17B3, CCDC142, PROM2, COX6B2, DNHD1, MMRN2, ARHGEF4, SLC22A1, POLM, CNBD1, LOC100506718, GUSBP1, HES2, C9, S100A8, CPZ, IRX4, COL17A1, ATG12, KCP, SLC8B1,
RICTOR, AMY2B, BARX2, ZNF337, HELZ2, BDKRB2, SLC9A8, GSDMC, S1PR5, ICAM5, ENTPD4, ARTN, ARSI, ARHGEF37, CARD18, LOC221442, XDH, HAS3, SLC13A3, PKN2, PDPN, PPM1J, THBD, IFNB1, SLC47A2,
LINC00479, ADGRF4, LOC100132356, WFDC5, TRIM5, PLCH2, AHSA2P, KRT32, RAPGEF3, TP63, ACSS2, HM13, LOC100505912, LOC153684, COL7A1, KRT17, RBMXL1, NGFR, SUGT1P1
